# intracellular amino acid homeostasis

Organism: Arabidopsis thaliana
Source: Gene Ontology annotations
Aspect: biological process
Evidence codes: IBA biological aspect of ancestor; IGI genetic interaction; IMP mutant phenotype

A homeostatic process involved in the maintenance of a steady state level of amino acids within a cell.

Genes annotated directly (6):
- GAPCP-1 (glyceraldehyde-3-phosphate dehydrogenase of plastid 1): acts upstream of or within, IMP PMID:19675149
- LOG2: acts upstream of or within, IGI with GDU2 PMID:22291198 | involved in, IGI with GDU1 PMID:22291198
- CAT2: acts upstream of or within, IMP PMID:24709150
- AT4G20100 (PQ-loop repeat family protein / transmembrane family protein): involved in, IBA
- SIAR1 (nodulin MtN21 /EamA-like transporter family protein): acts upstream of or within, IMP PMID:22312005
- GAPCP-2 (glyceraldehyde-3-phosphate dehydrogenase of plastid 2): acts upstream of or within, IMP PMID:19675149

Further genes annotated to more specific terms (3):
- DES1 (L-cysteine desulfhydrase 1)
- AT1G31690 (Copper amine oxidase family protein)
- UMAMIT44 (nodulin MtN21 /EamA-like transporter family protein)

Identifier: GO:0080144
Synonyms: cellular amino acid homeostasis
Parent terms: is a intracellular chemical homeostasis
Child terms with annotated genes: intracellular cysteine homeostasis (1); intracellular glutamate homeostasis (1); intracellular arginine homeostasis (1)
